# abnormality of male internal genitalia

Organism: Homo sapiens
Source: Harmonizome dataset GWASdb SNP-Phenotype Associations
Set type: phenotype
Association: gene-phenotype associations by manual GWAS curation
Measurement: genetic association by data aggregation from genome-wide association and other genetic association studies

An abnormality of the male internal genitalia. (Human Phenotype Ontology, HP_0000022)

Genes (438):
KLK3, MSMB, TERT, ITGA6, KLKP1, SLC45A3, HNF1B, RGS17, ZGPAT, PDLIM5, FERMT2, ZNF652, SIDT1, AFM, RFX6, MDM4, EBF2, CLPTM1L, SHROOM2, EEFSEC, TRIM8, SLC22A3, LMTK2, ATF7IP, NOTCH4,
FARP2, EHBP1, ARMC2, KLK2, THADA, ZBTB38, KCNN3, MAGED1, KCNMA1, GRHL1, CCHCR1, MLPH, FGF10, FSHR, FOXP4, LDAH, CEP152, VWDE, KLK15, ANKRD44, HARS1, IK, GNA12, CTBP2, CTNNBL1,
GLB1, SRA1, CELSR1, PLCL1, TNRC6B, TTC7A, BOLL, PTGFRN, PCDHA4, SGCD, MOB3B, UPF2, CRACD, AKAP6, PCDHA7, PCDHGA2, GRM7, CLDN11, FLJ45872, CSMD1, BAIAP2L1, RNASE9, DNAH12, ZNF385B, ZRANB1,
COQ10B, JAZF1, EVC, CTDSPL, LRP1B, ANK2, HLA-F-AS1, TSEN2, APBB3, RFTN2, PCDHGA1, HAPLN1, CACNA2D3, PKHD1, LOC63930, PRKG1, FLVCR2, PCDHA6, PCDHA1, TMTC2, ACOXL, ABLIM1, AOPEP, ZNF280B, RMDN2,
ANXA13, TNC, CCDC178, DMC1, MALRD1, KIF13A, CELA2A, SPATA16, CALCR, GLI2, EPHA10, FAM124A, ZHX3, CNNM3, SLC51A, FARP1, BIK, ADGRF2P, GTPBP1, PLEKHA7, FYCO1, PCDHA2, CLPB, ZFAND4, CNTNAP2,
DAB1, SMAD6, WWOX, TOP1, PTPRJ, CPS1, TRAPPC9, APP, KLHL32, CNTN4, IL16, SF3B1, POFUT3, GIMAP8, ATG14, RYR1, PPP2R2B, DGKB, SMYD3, NLGN1, MAP3K21, NTNG1, MAGI1, FRMD5, SUPT3H,
EGFR, SHLD1, AIG1, MDGA2, ARFGEF1, MAP2, GALNT1, SUN2, RYR2, FAM227B, GALNT14, CDH13, LMO7, ZNF827, LINC00578, PRR16, CTNNA2, DAB2IP, FRMD4A, ENAM, ELMO1, CYP2C8, ERBB4, BMPR1B, ADAMTSL3,
PCDH9, PXDNL, CHD9, NRXN3, ZNF385D, ANKFN1, TPK1, CHST11, RAB3C, IRF2BP2, ANO2, GATA2, KIF1A, FADS2, PHACTR1, RBMS3, PARD3B, NCOR2, NSF, FHIT, GRIN2B, FGF12, PTPRD, SLC9C2, LHPP,
ALPK3, SDHAF3, DEUP1, KCNJ3, AOX2P, NRG3, LPA, PAX2, SLX9, USP45, RPS6KA2, CADM1, PTPRG, RERE, HMCN2, PEX5L, DYSF, BICC1, EGFLAM, ARHGAP8, GDF3, NBEA, FADS1, SPON1, GRID2,
DCLK1, SOX5, MEMO1, LINC00540, ARMC8, ELAVL2, NAALADL2, FSTL5, ABLIM2, HERC2, FSTL4, VTI1A, NRDC, PTPRM, SLC8B1, ESRRG, LDB2, SPMIP2, EIF3E, SEZ6L, NGEF, FBLN1, SRD5A3, TFEC, ASS1,
COL13A1, C6orf89, TMEM258, HTT, MYRF, CEP112, LOC339166, KIAA1217, GBA3, DOP1A, MACROD1, SFMBT2, KIF13B, TBC1D22A, LIMCH1, MAST4, SLC8A1, TNFSF10, PLEKHH2, FRY, GARIN1B, SERPINB11, PCDH15, LOC339862, SORCS1,
AKNAD1, CADM2, HS3ST4, UMODL1, ABCC11, SCHIP1, UNC13C, DSCAM, EYS, TTC4, BTNL8, CDH12, GLIS3, ELOVL6, TMEM132D, LUZP2, SBF2, LOC728755, ASPA, UBE2W, ASTN2, ATP6V1E1, LAMA2, WHRN, NTM,
MAD1L1, KCNB1, IQCJ, ANK1, SERINC5, UST, SLX4IP, ROBO4, PLA2G4C, TOX, PELP1, MICOS10-NBL1, SRGAP1, KMO, LYN, FAM111B, SGK1, SNCA, CNTN5, RELN, CSPP1, SEMA3E, ENTREP2, PDZRN3, SCUBE1,
ARHGAP15, SCN3A, KIF16B, SLC9A9, ERC2, NUP160, MAN2B2, SAMD3, FGF6, LRP5L, FAM163A, CD38, MACROD2, SLIT1, NXPH1, CCDC174, GALNTL6, CFAP61, ATXN1, CLIC5, PADI3, IRAK3, ICAM5, CTIF, TMEM165,
SNAP25, CLOCK, ITGB2, FRMD6, ANKS1B, ABCC5, NKAIN3, OSBPL1A, SPTBN1, TRMT9B, DCAF4, LINC01621, FAT4, CFAP299, NOX4, DLGAP1, RALYL, ZNRF1, NPHS2, ARHGAP10, SDK1, FCHSD1, SH2D4B, ACER1, RAB30,
IL18, PRKCB, GRIN3A, POU6F1, BLOC1S5-TXNDC5, PDE11A, LRCH1, ABCB5, RBFOX1, MRO, GPAT3, RPTOR, STYK1, BABAM2, TMEM167A, GARNL3, PALLD, SLC35D4, TLL1, GBP3, TEAD1, ALK, HS6ST3, ADAM23, ZFAT,
RNF141, NFIA, TACC2, UBE2S, OPRD1, E2F5, PDE4D, FASTKD4, CDKAL1, DOCK1, MBD5, LRRCC1, SCOC, SMAGP, KIAA0825, RPSAP52, MED12L, SCN9A, AUTS2, CAP2, MAPK4, FGF5, GPN1, RBFOX3, CUL5,
MICAL3, CS, SFXN1, DACH2, FMNL2, SND1, LOC145845, VWF, RNF103-CHMP3, R3HDM1, ADAMTS9, IL1RAPL1, MLLT3

Link: http://jjwanglab.org/gwasdb/gwasdb2/gwasdb2/go_trait/HP:0000022
